glycine binding
Macaca mulatta, Gene Ontology annotations

Binding to glycine, aminoethanoic acid.

Identifier: GO:0016594
Synonyms: aminoacetic acid binding; aminoethanoic acid binding; Gly binding
Parent terms: is a amino acid binding; is a carboxylic acid binding; is a cation binding
Aspect: molecular function
Evidence codes: IEA electronic annotation

Genes annotated directly (1):
- GLRB (glycine receptor beta): contributes to, IEA | enables, IEA

Genes annotated directly: enables, IEA (8):
GLRA1, GLRA2, GLRA3, GLRA4, GRIN1, GRIN2B, GRIN3A, SRR
